Organism: Caenorhabditis elegans
Source: WormEnrichr library Phenotypes WormBase 2018
Set type: genes associated with a phenotype

Genes (18):
ceh-36, che-11, che-13, che-2, che-3, che-7, daf-10, daf-11, mec-2, odr-1, odr-3, osm-1, osm-3, osm-5, osm-6, tax-2, tax-4, tax-6

Gene set: odorant positive chemotaxis defective WBPhenotype:0001438
